Gene list: PMC7730811-13148 2020 983 MOESM1 ESM.xlsx-Table S13A HNF1A Targets Genes-Table S13A HNF1A Targets Genes HNF1A
Species: Homo sapiens
Database: Enrichr library Rummagene transcription factors
Study: PMC7730811
Set type: gene sets mined from supplementary tables of open-access papers
Resource: https://rummagene.com/

Genes (26):
A1CF, ADCY10, ADH1A, ADH1B, ADH1C, C1S, CLIC5, CPQ, CYP4V2, FCAMR, HGD, HNF4A, ID1, INSR, MTMR11, NR5A2, PLA1A, PRLR, RNF186, SGK2, TARS1, UGT1A10, UGT1A7, UGT1A8, UGT1A9,
UQCRC2
